GOMF_CELL_CELL_ADHESION_MEDIATOR_ACTIVITY
Mus musculus, MSigDB 2026.2.Mm, GO molecular function

cell-cell adhesion mediator activity

Exact source: GO:0098632

Members (48):
Ctnnd1 Lrrc4b Cntn2 Cd47 Izumo1 Bsg Clstn2 Mypn Cd200r1 Esam Epcam Cttn Lrrc4 Ntng1 Lrrc4c Cdh9 Ninj1 Nptn Cldn6 Prtg Dscam Nexn Cdh5 Ninj2 Igsf9
Cntn6 Plxnb3 Cd200l1 Ppp1ca Myot Sirpa Nrcam Cntn1 Cd200l2 Cldn3 Clstn3 Jam3 Cxadr Emb Cldn19 Cntn5 Dscaml1 Gldn Nfasc Cd200 Cldn9 Clstn1 Cdh1
